Disease: branchiootic syndrome
Species: Rattus norvegicus
Database: Rat Genome Database disease ontology annotations
Description: A syndrome characterized by malformations of the outer, middle and inner ear and branchial and renal malformations. Mutations of the EYA1, SIX1 and SIX5 genes are associated with the syndrome.
Identifier: DOID:0060232
Synonyms: BOR; BO syndrome; Branchiootic dysplasia
Parent terms: is a branchiootorenal syndrome
Child terms with annotated genes: branchiootic syndrome 1 (3); branchiootic syndrome 3 (1)
Evidence codes: ISO sequence orthology

Genes annotated directly (3):
- Six1 (SIX homeobox 1): ISO from ClinVar PMID:12843324
- Eya1 (EYA transcriptional coactivator and phosphatase 1): ISO from CTD; ISO from ClinVar PMID:10464653
- Greb1l (GREB1 like retinoic acid receptor coactivator): ISO from ClinVar

Further genes annotated to more specific terms (1):
Scn5a
